Organism: Macaca mulatta
Source: Gene Ontology annotations
Aspect: molecular function
Evidence codes: IBA biological aspect of ancestor; IEA electronic annotation

Genes annotated directly (1):
- SLC2A13 (solute carrier family 2 member 13): enables, IBA; IEA

GO term: myo-inositol:proton symporter activity
Enables the transfer of a solute or solutes from one side of a membrane to the other according to the reaction: myo-inositol(out) + H+(out) = myo-inositol(in) + H+(in).
Identifier: GO:0005366
Synonyms: myo-inositol:hydrogen symporter activity
Parent terms: is a myo-inositol transmembrane transporter activity; is a solute:proton symporter activity
